Gene set: BENZQUINAMIDE
Species: Homo sapiens
Database: Harmonizome dataset DGIdb Drug Targets 2026
Link: https://dgidb.org/results?searchType=drug&searchTerms=BENZQUINAMIDE
Set type: drug
Association: protein-drug associations by data aggregation and curation
Measurement: association by data aggregation

Genes (8):
CHRM5 CHRM4 CHRM2 CHRM3 CHRM1 HRH1 PTGS2 DRD2
